Organism: Homo sapiens
Source: Enrichr library PheWeb 2019
Set type: genes mapped to variants associated with a trait
Resource: http://pheweb.sph.umich.edu/

Genes (10):
- ABLIM1 (actin binding LIM protein 1)
- ALPK2 (alpha kinase 2)
- CWC27 (CWC27 spliceosome associated cyclophilin)
- GREM2 (gremlin 2, DAN family BMP antagonist)
- GRM8 (glutamate metabotropic receptor 8)
- HS3ST3A1 (heparan sulfate-glucosamine 3-sulfotransferase 3A1)
- KIF6 (kinesin family member 6)
- OLA1 (Obg like ATPase 1)
- PIK3CD (phosphatidylinositol-4,5-bisphosphate 3-kinase catalytic subunit delta)
- SNX18 (sorting nexin 18)

Set: Epilepsy, recurrent seizures, convulsions
